Organism: Homo sapiens
Source: Harmonizome dataset DGIdb Drug Targets 2026
Set type: drug
Association: protein-drug associations by data aggregation and curation
Measurement: association by data aggregation

Genes (11):
CSF3R, JAK2, ACVR1, JAK1, ERBB3, TYK2, JAK3, FLT3, ERBB2, YES1, EGFR

Set: MOMELOTINIB
Link: https://dgidb.org/results?searchType=drug&searchTerms=MOMELOTINIB
